Prostate Male 60-69
Homo sapiens, Enrichr library GTEx Tissues V8 2023

Set type: genes expressed above or below average in a tissue or tissue sample
Resource: https://gtexportal.org/home/

Up-regulated or higher (100):
COL16A1 CDH26 SCUBE2 RFPL2 ZNF827 RDH11 ZNF888 POTEM TMPRSS2 NBL1 HOXD10 PDE11A GATA2 ZNF615 CGNL1 MKX AMD1 SMO CPA6 CPLX3 EBF4 EPHA3 CREB3L4 ARHGEF38 GLB1L2
ZNF350 CHRNA2 ISL1 POTEG SLC15A2 ALDH1A3 C8orf82 MSMB SHROOM1 ZNF816 EVX1 MLPH PAK1IP1 TRPC4 RPS4Y2 ZNF813 ZNF613 PAGE4 PRDM8 ANO7 SP8 KLK3 CFAP69 TMCO4 BMP5
GCNT2 RLN1 CHD3 TNFSF15 UPK3A NTF4 TULP1 SLC45A3 TRPM8 NKX3-1 XKR5 HOXD13 TRPV6 PRAC1 NCAPD3 CPAMD8 GLIS1 SRD5A2 WFDC1 HOXA13 POTEH EYA1 LMAN1L KLK4 FOXA1
RIPPLY3 ABCC4 FOLH1 ZNF761 TGFB3 NR2E3 HOXB13 SPDEF ADGRA2 TTC6 GLB1L3 SLC30A4 OR51E2 SORD WNT2 PRAC2 P2RX2 AR NEFH MESP1 STEAP2 STRA6 KLK2 CPNE4 HOXD9
